# utilization of nitrogen source: absent (allantoate)

Organism: Saccharomyces cerevisiae S288C
Source: Saccharomyces Genome Database phenotype annotations

Genes whose perturbation gives this phenotype (2):
- DAL2 (allantoicase): unspecified, classical genetics PMID:4604238
- DUR12 (bifunctional urea carboxylase/allophanate hydrolase): unspecified, classical genetics PMID:4604238

Parent terms: is a utilization of nitrogen source: absent
